Organism: Canis lupus familiaris
Source: miRDB v6.0
Method: targets predicted by MirTarget, scored from 50 to 100; a score above 80 is most likely real

Predicted targets, score 80 to 90 (12):
- SLC12A2 (solute carrier family 12 member 2)
- SLC15A2 (solute carrier family 15 member 2)
- TMT1A (thiol methyltransferase 1A)
- NBEAL1 (neurobeachin like 1)
- C25H2orf72 (chromosome 25 C2orf72 homolog)
- RCOR2 (REST corepressor 2)
- RFX5 (regulatory factor X5)
- SLC43A1 (solute carrier family 43 member 1)
- SAC3D1 (SAC3 domain containing 1)
- SCARA5 (scavenger receptor class A member 5)
- GNG4 (G protein subunit gamma 4)
- SGPP1 (sphingosine-1-phosphate phosphatase 1)

Predicted targets, score 90 to 100 (3):
SRSF1, PAQR9, SLC25A16

Transcript models since retired from RefSeq, score 80 or more (7):
XM_005626356, XM_005639558, XM_014108309, XM_014110602, XM_014112287, XM_014118252, XM_014120715

microRNA: cfa-miR-2114
